# tauopathy

Organism: Homo sapiens
Source: Harmonizome dataset DISEASES Text-mining Gene-Disease Association Evidence Scores
Set type: disease
Association: gene-disease associations from automated text-mining of biomedical literature
Measurement: association by text-mining

Tauopathies are heterogeneous neurodegenerative diseases characterized by the deposition of abnormal tau protein in the brain. (Experimental Factor Ontology, EFO_0005815)

Genes (1197):
APOE APP PSEN1 ACHE MAPT BCHE BACE1 PSEN2 CHAT ADAMTS2 CDK5 NGF IDE BDNF NCSTN YWHAQ CHRNA4 PHF1 MME ADAM10 APBB1 GSK3B APH1A APLP2 SORL1
NOTCH1 SYP PICALM CLU CASP3 PSENEN MAP2 APLP1 LDLR BACE2 PRNP CTSB NGFR SOD2 PTPA MAP4 TOMM40 AGER IL1B A2M CA4 GAL DHCR24 CTSD AKT1
MAOB BIN1 CREB1 SLC18A3 IAPP GFAP CALHM1 JUN TTR ITM2B NPS INS SMUG1 UBQLN1 ABCA7 DBN1 BAX SST TNF GRIN2B PTGS2 CR1 RELN IL6 CYP46A1
CALB1 GRN S100B ABCA1 ADNP APBA1 GPX1 DPYSL2 FYN GPX4 GPX5 CST3 CDR1 ELANE CAT SIRT1 HMOX1 FPR2 CSTB PPARG MT3 TREM2 MS4A6A HM13 SYN1
MAPK8 PIN1 CAST BLMH SORT1 GRIA1 APCS HSD17B10 MAOA APBA2 ADAM17 HSPA4 DECR1 QPCT PVALB TARDBP ACE IGF1 ESR1 EPHA1 NPY NEFH SDC2 APBB2 SLC1A2
IL1A MAP1B RCAN1 OGT VLDLR NDUFB11 C9orf72 FOS SERPINE2 RTN3 AIF1 TTBK1 EXOC3L2 NRGN AP1G1 UBB GGA1 DCX ALB APOD COLQ SNCB DLST DNM2 HTT
FURIN APOC1 KAT5 HRH3 PREP TF INSR TFCP2 GAB2 ECE2 DLG4 NEFM CTSS CASP6 SLC1A3 CBS ECE1 TH ABCA2 RBFOX3 GLUL DYRK1A SIRT2 ARC FSIP1
MTOR CRH ENO2 GGA3 CYP2D6 MS4A6E CALM2 SNCG TAC1 SLC6A4 COL25A1 CALM3 CALM1 GAPDH SLC17A7 CP CYP2D7 CDR2 APBA3 GSN MS4A4E MAPK14 SIRT3 NTS TP53
GAP43 CCL2 HTR1A CD2AP TSPO GSR DNM1L GRM5 LRRK2 GSK3A COA8 NTF3 SERPINB1 ADAM9 CAMK2G CSN1S1 WWC1 ACTB ALOX5 GDNF SNCA DNAH8 CA13 GALR2 FTH1
SNAP91 PLA2G1B SIRT5 HDAC6 TNK1 FLOT1 LRRTM3 ESR2 FGF2 SLC30A3 ACTG1 CH25H PARP1 FTL LRP2 CA14 NFE2L2 ADCY2 CRYAB SNAP25 CHMP2B SIRT4 GRIN2A ABCB1 OPA1
SIRT7 BCL2L1 OGDH CDH2 HMGCR SCARB1 CARD17P SYVN1 MGAM NRG1 CD44 LRP8 PPIF MS4A4A MMP9 TGFB1 DNMBP VCP SDF4 DDIT3 SRC IGHV3-30 NOS3 MTHFR GRIA2
HSP90AA1 PHF6 APOA1 NPC1 SIRT6 THOP1 VPS35 PON1 VSNL1 BECN1 GALR3 MSRA CNR1 PRKN LEP UBA52 DNM1 RTN4R RAB3A MELTF CASP9 CTNNA3 RAC3 LAP3 TMED10
CHRM2 PEBP1 RAC1 TFRC GSTA4 KNG1 EIF2AK3 MIR107 TXN DOCK3 GSTA1 RYR1 VGF VDAC1 COMT NR1H2 CD40 GALR1 TUBA1A SLC30A1 MARK4 C1QB CASP8 MARK2 HCRT
EIF2S1 AOC3 PPP2CA GSTA3 KLK6 GSTA2 MMEL1 CA1 CTRL SULT2A1 IRS1 PLD3 GPC1 CTNND2 FUS GRM2 CALB2 HSPB2 PTGS1 NGB DCTN1 CD36 CHRNB2 CD33 SEMA3A
STMN2 CNTF ZCWPW1 EPHA4 CAPN2 ENO1 SP1 PLG SCARB2 ZMPSTE24 TKT SHANK1 SPON1 ALG3 RTN4RL1 SYNJ1 H1-2 RYR3 MAPK3 TLR4 STAT3 VIP PCSK1N HMGB1 CHRM1
WNT3A RD3 UBC MMP2 COX4I1 LPA RTN4 KRT31 NTF4 IGKV1-17 SMPD2 ECSIT RPS27A CDK1 CRP CDK4 CHGA RPS6KB1 PPP2R5D NOS2 TFAM HDAC9 HSF1 ABCG1 MMP3
ERBB4 NES ALPL OCLN CD68 H4C3 H4C2 H4C1 H4C6 H4C5 H4C4 H4C12 H4C11 H4C9 H4C8 H4C15 XPNPEP1 SLC1A1 H4C14 GRB2 SOAT1 CETP ALPG H4C13 H4C16
ALPP AOC2 HOMER1 NR3C1 ADAP1 KCNC1 ERN1 DBH TAP1 CSNK2A1 SHC1 MARK1 MBP CCR2 CIB1 FPR1 ITGAM CPLX2 POMC OGG1 RICTOR CCL3 HFE EGR1 HMGA1
GPR3 P4HB P2RX7 AIFM1 PRDX1 UBA3 CRHR1 AATF PLTP STUB1 CAMK2A PLAT ITPKB XBP1 CLIP1 PKP4 IDO1 HSPA8 LMAN1 PGBD1 TGM1 CFH STX6 LYZ DENR
PARK7 SORCS2 MALRD1 ATF6 SNAP23 FBXL2 PRND CALHM2 TRH ACYP1 IGF1R LOX CASP4 TPI1 ADORA2A PLA2G4A ITSN1 GHRH CHRFAM7A CAMK4 MIXL1 CORT IGLON5 CDH3 DUSP12
TNFRSF1A GRAMD4 CLK3 GLO1 PTBP1 SORCS1 SORCS3 NLE1 NBPF1 MFN2 SDHAF3 APOB CCS DAPK1 RIC3 DLG1 DPYSL3 LPL GSTO1 FABP3 C1QA TJP1 PLD1 LCMT1 FKBP4
PTPN12 ICAM1 OGA GRM1 DBI BCL2 NPEPPS NRDC CDK5R1 H1-0 CD47 GULP1 CAV1 PFKM ALDH2 UBP1 AGPS NUMB IL10 NOC2L TRIP4 PPP3CA C3 PLA2G2A HPS1
RANBP9 CDK2 SELENOM NAPG CA12 SQSTM1 MAPK8IP1 TMEM106B GGA2 OLR1 PEMT LTF TXNDC9 HSP90B1 NHS PADI2 TLR2 PTPRD SCGN NCLN ZNF224 NMNAT2 APOA2 CREBBP C5AR1
MAP3K5 CSNK1D EPHB2 CLSTN3 HTRA2 PDHX ACTA1 CNP NGEF PITRM1 MAPK1 PPIL2 PDE4A ACYP2 DRD2 TNFRSF1B PCDH11X LAMP1 MFN1 SLC11A2 TPH1 C1R KEAP1 ANXA5 KCNC4
OR4M1 GALP WAPL AXIN1 SEC24C EPHB3 PTMS SEPTIN5 FGF1 CTSL PTGDS GRIN2D CYP1A2 NCKAP1 NEDD8 PRUNE2 TMCC2 ATF4 ABCG4 PPARA CD40LG TNFRSF21 PPP1CB CALR GRIA4
CHGB DYRK2 TPM1 SELENOS PRDX2 SLC6A2 PPIG MAPK9 HTR6 TGS1 LRP1B AMT SCN8A CA3 CCK HP PPP1R12A DKK1 STIM2 ELAVL4 NUCLEOLIN SLC2A1 DLD GHRL OR11H1
HPR GLS TMEM59 PPP1CA NEDD9 BTF3 PLCD1 EFHD2 HK1 WNT1 RTN1 PTPRG BCL2L11 PPME1 ABAT SPARCL1 SIGMAR1 CX3CR1 CASP7 IL34 LARGE1 NTRK2 SNX8 CEACAM16 POLL
NAA50 GAD2 VDR RABEP1 TGM2 FERMT2 PDE9A BCS1L KIF11 MYOCD PPIA MTCH1 ANP32B PSMC6 CST4 DNAJB1 SREBF2 PIK3C3 ADAT1 NT5C1A IRX2-DT PDYN PDE5A IL1R2 LGALS4
KCNJ13 SPHK1 SET CA2 SCN3A CHRNA7 BLVRA SHANK3 DUSP8 MTR IL18 CXCR2 SCG2 UBQLN2 SLC30A5 ABCG2 SNORA29 IL1RN SLC17A6 CD200 CLSTN1 CCND1 AVP TM2D1 VEGFA
PTPN11 HSPB8 SLC18A2 PRDX3 PPP1R10 NCAPD2 PLA2G6 SUPT5H NR1H3 JAK2 GLG1 CLDN5 EIF2AK2 IMMT SIGLEC11 REG1A THY1 HSPA9 ST6GAL1 APOA4 GRIA3 NFKBIA MDK ELP1 PNMT
CD4 NLRP3 MDH2 HIF1A UBE2K NECTIN1 MGLL CAPZA2 M6PR FN1 C1S DPYS S100A9 SLIRP SYN2 CDK5R2 GCG SERPINA3 MPHOSPH8 SUPV3L1 ADSS1 ZNF628 RCOR2 ZFAND2B TMEM102
DBNDD2 HIGD1C MAP2K4 NUDT19 IQCK FAM170A CAPN12 LENG8 FAM30A ATP13A2 SRSF2 ADCYAP1 NLGN1 FAAH AQP4 MDH1 HSPD1 ELAVL2 ATG5 NMNAT1 NOTCH4 UBE2D2 SLC25A27 PGAM1 PHF13
CA5A ATP5PO MTHFD1L SRR SMPD1 CNTFR IRS2 MGAT3 STX3 AR INA PI4K2A TYROBP ETS2 TRAPPC6A CALHM3 ELAVL3 SPAG9 LRP6 TBX3 CRAT SLC30A4 GPR75 PLXNA3 ALDOC
ATP7B CALML5 SREK1IP1 GRIN2C PRIM1 TIAM2 PDE7A CHIT1 SP4 SYNPR PTPN3 SEPTIN2 PCK1 PLA2G10 FKBP1B RNASEH2A IGF2 EIF2AK4 HSD17B1P1 IL4 CS PPP1R9B TRA2B RPS23 FKBP1A
C8A PLAU HRK ADAM12 TBCB HTR4 MOBP APAF1 NR4A2 BCAN GRK5 CCR5 CHD3 MADD CRYZ TANC2 GAD1 PKN1 SMAD2 CGB7 EIF4G2 KIDINS220 SERF2 CGB5 SFTPC
PACSIN1 APEH LYN SRPK2 DOP1B TPM3 GPR37 HLA-A SV2A LRP3 CCNB1 ACO2 IARS1 MYD88 HOMER3 GRM4 AK1 CTSG MBTPS1 RBM45 SIRPB1 DNTT HTR2A RACK1 MAPK13
PLB1 PTGES APBB1IP RTN4RL2 FYB1 DDIT4 SNX33 VPS36 HDHD2 LY6H HCN2 ACRV1 CDC42 GLS2 GSS LRPAP1 CPLX1 ENSA SH3PXD2A HNRNPC PPP3R1 DPP7 ITGA2 UBE2M DNAH14
DNAH12 CGB3 NMNAT3 CGB8 ST13 NSF KCNIP4 HDAC2 RBM4 SLC7A11 PPP3CC TNR CASP2 SPIN2B CHMP6 PTCD2 TRIM15 IL27RA MARCO FBXO17 ABI1 DNMT1 GSTM2 RPSA PPP3CB
SYN3 SPPL3 CST8 ICE2 TGFB2 PRDX6 LRP10 MIR212 SHBG HADH IL1R1 STAT1 HNMT TAOK1 NOTCH3 KL PROS2P PPP2R3A ATP5F1D SPIN2A COX6C SNAPC3 MRPS18A DNAJC27 UNC13C
PPP1CC KCTD2 RBPJ IDH2 PRKDC SNX12 AMIGO1 PKM DEF8 GLRX GABPA PI3 REL DRD3 SERPINE1 MARCKS CAPN9 AMPH SSU72 SEC24A DRC10 SOD1 COPS2 IRAK1 CNR2
SUMO3 AADAT TFEB SOCS2 CLIC1 BSG GDI2 SESN2 PON2 YWHAZ SHANK2 PTPN1 GPHN ATP7A IGSF8 DNAJB9 CFL1 PCBD1 TRPC4AP AZU1 CADPS2 SARS1 UBE2H TLR3 STX5
LRRC37A4P CYSLTR1 RAB8A CTIF NT5C ADAT3 KCNMB2 UCHL1 MIR98 STXBP1 VDAC2 CRHR2 FKBP5 CXCL8 LSS CNTN2 DAPK3 ARL16 TOMM40L FTMT GRK2 ANPEP KCNB1 APOC2 IREB2
SUMO2 PTPN5 SDC3 OXT GNAQ ICAM5 CPNE4 HNRNPCL1 PTPRC GABBR1 FDFT1 PRKAR1B SYT1 MAP6 MDS2 HHEX DAP SELP DPAGT1 APOC3 MAP3K20 PCNA GCSAM CEBPD IL2
GSTM3 CTSC ARRDC3 HPCAL1 PIGZ OR2L13 GOT2 CRMP1 AMN1 HNF4A TOMM34 HSPA1B RYR2 NCALD CCNG1 ADK PTEN CILK1 F12 NCAM1 CTSA CLYBL HSPA1A PCYOX1L UBXN4
EEF2 MAG HDLBP ATP5F1B G6PD CXCL12 APBB3 SYPL2 GRM7 PDSS1 PINK1 SORBS3 H3-7 UQCR11 BLOC1S3 OLIG2 PKLR SSTR4 DOCK2 CYP2C19 SLC25A3 HTR3A PPP5C TIMP1 UNC80
STX1A NRG3 MIR137 FA2H H3-3B H3-3A FLAD1 UBE2F RGS17 SLC35B4 LY96 HSD17B6 TAAR5 SVOP ABHD12B MTFR1 RNF182 CHM NPTX1 CYFIP2 DRD1 FPR3 MCHR1 PCMT1 WHAMMP3
DAXX ERN2 RAP1GDS1 HPGDS CA7 GBX1 ARRB2 TNFSF10 G3BP1 BRIX1 HSPB6 PPP2CB SLC1A6 VCAM1 AGPAT5 VCL ENPP5 PCBP3 ZNF292 NRCAM MMP1 PPP6C ASAH1 GLP1R TREML2
HECW2 SRF TPPP ADRA2C CXCL10 MSR1 HSPBP1 GET4 B2M TLR9 TNMD MPO KATNB1 RUBCN RNF128 ZNF608 RIPK4 PRDX5 RPS6KA1 IMPA1 HNRNPA1 ITPR3
